Organism: Homo sapiens
Source: Enrichr library Rare Diseases GeneRIF ARCHS4 Predictions
Set type: genes associated with a disease
Resource: https://www.ncbi.nlm.nih.gov/gene/about-generif

Genes (200):
ADAM12, ADAM22, ADGRB1, ANK2, APBB1, APLP1, AQP4, ARHGEF4, ARNT2, ATP10D, ATP13A3, ATP1A3, ATP2B1, ATP2B2, ATP2B3, ATP6V0A1, ATP6V0E2, ATP6V1E1, ATP6V1G2, B4GAT1, BEX1, BMERB1, CADM3, CALM1, CALM2,
CALY, CAMK2A, CAMSAP2, CD99L2, CEND1, CHMP5, CHN1, CLEC5A, CLIP3, CNTN1, CORO2B, CPE, CPLX2, CPNE6, CSH1, CSH2, CSHL1, CXCL1, CXCL2, CXCL3, CYP19A1, DIRAS2, DLG4, DLGAP1, DNAJC6,
DNM1, DNM3, DOCK4, DSTN, DTNA, DYNC1I1, ENO2, EPB41L3, F3, FAIM2, FEZ1, FMNL2, FXYD6, GABARAPL1, GABRA1, GABRG2, GDI1, GH2, GLRB, GNAO1, GNG3, GPR78, GPR84, GRIA2, HPCAL4,
HSD3B1, HTRA1, IDS, IER3, IL1A, IL1B, IL6, INHBA, IRAK2, ITFG1, KCNA2, KCNC1, KCNJ9, KIF3C, KIF5A, KISS1, KLC1, LAMP2, LANCL2, LGI3, MAP1A, MAP1LC3A, MAPK8IP1, MAPRE3, NAP1L5,
NAPB, NCDN, NCS1, NDFIP1, NDRG4, NECTIN3, NGRN, NMNAT2, NPTN, NRCAM, NRXN1, OBP2A, OLFM1, OLR1, PAGE4, PAPPA, PFKFB3, PHF24, PHYHIP, PID1, PLAUR, PLEKHB2, PNMA2, PNMA8B, PPP2R2C,
PREPL, PRKCZ, PSD3, PSG1, PSG11, PSG3, PSG4, PSG5, PSG6, PSG7, PSG8, PSG9, PTGS2, RAB1A, RAB2A, RAB3A, RASA1, RASGRF1, REEP5, RHBDD2, RIMS3, RPH3A, RTN1, RTN3, RTN4,
RUSC2, SCAMP5, SCD5, SCN2A, SCOC, SERINC1, SERPINB2, SERPINI1, SH2D5, SH3TC2, SHTN1, SIRPA, SKP1, SLC12A5, SLC17A7, SLC1A2, SLC22A17, SLC43A2, SLC6A1, SLC9A6, SNAP25, SNAP91, SNCB, STX1A, STX1B,
STXBP1, SULT4A1, SV2A, SVEP1, SYN1, SYN2, SYNGR1, SYNJ1, SYP, SYT1, SYT11, TFPI2, TMEM59L, TMOD2, TNF, TPPP, TPST1, TRPV6, TSC22D1, TSPAN7, TUSC3, VSNL1, YWHAG, YWHAH, YWHAQ

Gene list: Fraser like syndrome
